GO term: HIR complex
Species: Dictyostelium discoideum
Database: Gene Ontology annotations
Description: A protein complex proposed to be involved in replication-independent nucleosome assembly, by promoting histone deposition onto DNA. For example, in Saccharomyces, the complex contains Hir1p, Hir2p, Hir3p, and Hpc2p.
Identifier: GO:0000417
Synonyms: HIRA complex
Parent terms: is a protein-containing complex
Aspect: cellular component
Evidence codes: IBA biological aspect of ancestor

Genes annotated directly (2):
- DDB_G0277941 (WD40 repeat-containing protein): part of, IBA
- hira (TUP1-like enhancer of split): part of, IBA
